Prostatic Cancer, Castration-Resistant
Homo sapiens, DisGeNET, curated associations

UMLS: C3658266
Class: Neoplastic Process

Associated genes (9):
- AR (androgen receptor): score 0.30; CTD; 4 papers
- CD46 (CD46 molecule): score 0.30; CTD; 1 papers
- ZNF217 (zinc finger protein 217): score 0.30; CTD; 1 papers
- AKR1C3 (aldo-keto reductase family 1 member C3): score 0.30; CTD; 1 papers
- TRIM24 (tripartite motif containing 24): score 0.30; CTD; 1 papers
- KDM1A (lysine demethylase 1A): score 0.30; CTD; 1 papers
- ASF1B (anti-silencing function 1B histone chaperone): score 0.30; CTD; 1 papers
- CENPK (centromere protein K): score 0.30; CTD; 1 papers
- ZNF367 (zinc finger protein 367): score 0.30; CTD; 1 papers
